GO term: nuclear export
Species: Xenopus laevis
Database: Gene Ontology annotations
Description: The directed movement of substances out of the nucleus.
Identifier: GO:0051168
Synonyms: export from nucleus; nucleus export; substance nuclear export
Parent terms: is a nucleocytoplasmic transport
Child terms with annotated genes: ribosomal subunit export from nucleus (5); RNA export from nucleus (21); protein export from nucleus (5)
Aspect: biological process
Evidence codes: IEA electronic annotation

Genes annotated directly: acts upstream of or within, IEA (4):
- lzts2.L (leucine zipper, putative tumor suppressor 2 L homeolog)
- lzts2.S (leucine zipper, putative tumor suppressor 2 S homeolog)
- rita1.L (RBPJ interacting and tubulin associated 1 L homeolog)
- rita1.S (RBPJ interacting and tubulin associated 1 S homeolog)

Further genes annotated to more specific terms (31):
fyttd1.S, eny2.L, ran.S, xpo6.S, nup88.L, ncbp2.L, xpo1.L, thoc2.S, phax.S, nxf1.L, xpo5.S, fmr1.L, nxf1.S, thoc2.L, eif4e1b.S, nup88.S, xpot.S, phax.L, nup214.L, thoc3.L, eny2.S, alyref.L, sem1.S, ncbp1.S, xpo1.S,
sdad1.S, tpr.S, xpo6.L, fmr1.S, ncbp1.L, ran.L
